Transcription factor: TFEC (transcription factor EC)
Species: Homo sapiens
Database: ChEA3 tissue library, fibroblast
Content: genes co-expressed with the factor in samples of this tissue

Co-expressed genes (300):
MPPED1, CTC-830E23.1, OR4F15, BCRP8, MTND2P40, SLC25A47, RP11-231N9.1, RP11-578F21.6, RP11-5P18.10, SLC17A3, ABT1P1, CXCR2P1, LIPF, TRPC7, REXO1L5P, APOBEC1, FAM47B, PPP1R26P4, SLC22A24, PTCD2P2, BNIP3P42, RESP18, TGM7, REXO1L12P, OSBPL9P4,
GPR6, LRIT1, ZNF971P, SLC22A8, GOLGA8CP, RP11-81M19.1, AC079355.1, SSX6P, IL22RA2, LRRC31, CICP18, MS4A8, AC069513.1, GSTA7P, MROH2A, UGT2A3, TRIM49D2, CT476828.20, NBPF4, AC016908.1, CALCA, TNP2, OR4A43P, RP11-261B23.2, FNDC3CP,
CRYAA, RP11-554D14.1, TCP10L3, AGGF1P4, RP11-90K18.1, RP11-59E19.3, KRTAP10-5, OR4K1, AC006022.4, BMP15, OR5M8, SSU72L2, CEACAM18, MAGEB16, AC092646.1, RP13-977E11.1, RP11-810K23.10, THAP12P5, TARS2P1, GHC-602D8.2, SLC9B1P2, OR1X5P, OR11H4, RP11-659P15.2, KRTAP12-2,
CYP11B2, AC016907.2, USP17L18, GUCA2B, SERPINA6, SPATA31D2P, RP11-638L3.2, TRIM43CP, OR4A46P, RP11-775A1.2, RP11-68L18.2, KRTAP4-6, PRSS58, C7orf33, RP3-492P14.2, RP11-382F24.1, OR52E6, CLDN17, CTD-2343P13.1, AC062016.3, CT45A2, OR4C9P, BECN1P2, OR10T2, CH507-236L23.4,
OR13C8, ZNF285CP, VN1R5, ANKRD26P2, UGT2B25P, RP11-983G14.5, CLDN25, OR4C14P, VN1R9P, MTCYBP20, OR4A18P, RP11-500M10.1, RP4-555N2.4, IGHEP1, RP11-61D1.3, IFNWP18, IGHV3-57, OR6B2, OR6C74, CBLN4, CTD-2564P9.3, IGKV1-37, ANHX, OR5L2, RP1-272E8.2,
RP11-266I3.9, RP11-589F4.2, TSPY10, RP11-127H13.1, RP11-813N20.2, RP11-983G14.2, LRIT2, OR4G1P, EIF2AP4, OR7E8P, RP11-402P6.15, OR2M5, AC079776.6, AP001425.14, RP11-314A15.2, IGHV1OR15-3, GCSHP1, GLYATL3, IGHV3-42, FAM90A6P, NXNP1, CCDC166, AC012075.1, OR4V1P, CSHL1,
MAGEA7P, RP11-91K8.4, WBP1LP1, MTND2P11, OCA2, RAC1P8, DUX4L20, DUX4L22, DUX4L23, DUX4L24, RP11-60C6.3, VN1R96P, DUX4L25, FAM90A14, MGAT2P2, RP11-646J21.7, FAM90A5, RP11-368M16.10, OR7E25P, SLITRK2, AC007115.3, DSCR4, OR4D11, GTF2IP3, HM190170.1,
MTND4P34, STATH, OR9A1P, OR5AK2, OR1G1, TRBV21-1, RP13-266I11.1, MTND1P31, RNASE9, GAS2L1P2, USP17L11, AF146191.8, SALL4P2, RP11-321E2.8, CTC-344H19.6, DUX4L16, RP11-126O22.4, NMNAT1P2, AC073135.8, CICP6, NIPA2P1, SPPL2C, NKX6-3, RP11-536C10.20, RBMXL3,
OR9L1P, AC098826.5, PGBP, MRGPRX4, SLC38A8, OR4D7P, OR2M4, SCGB1D1, DUX4L35, EXOGP1, FOXD4L4, KRABD5P1, FGF3, DNAI2, RP11-294C11.1, SERPINA4, BSNDP4, RP11-1360M22.2, EIF4BP4, SIGLEC28P, UGT2B26P, PHB1P17, TSPY3, GOLGA6B, RP11-810K23.6,
USP17L7, OR52M2P, FAM90A27P, MYO5BP2, AC103564.6, MAGEA11, NWD2, KCNJ1, CENPUP1, RP11-404F10.6, SLC16A8, OR2Y1, CCDC63, SLC6A1, CCDC187, IGFL1P2, MS4A13, SFTPA1, TMIGD1, TUBA3GP, AGGF1P5, MTND5P27, MC3R, CLEC19A, CTD-2557P19.4,
ZNF209P, FAM90A24, ZDHHC20P4, RP11-542E6.3, SERTM2, PVALEF, PPP1R14BP5, PDYN, LCN6, ADORA3, RP11-71C5.2, OR7E121P, RP11-342M3.2, GGT3P, MAGEB4, TACC1P1, RP11-321E2.2, NLRP13, RPL12P45, POM121L8P, CTNNA3, SNX18P14, E2F3P1, NEU4, PRR20C,
CEACAMP3, KCNK4, RP1-300I2.2, AC111200.7, FABP5P14, RP11-603B13.1, AC004022.8, RP11-216M21.4, OR2L5, CH507-210P18.3, TAS2R62P, TRIML1, SPATA31E2P, RP4-614C10.3, RP11-96L14.8, CSN3, RP11-119H12.3, ACTRT1, RIOK3P1, RP11-335L23.2, NAT8, REG1B, SLC2A3P2, CLEC9A, RP11-203F10.1
